GOBP_REGULATION_OF_NECROPTOTIC_PROCESS
Homo sapiens, MSigDB 2026.2.Hs, GO biological process

regulation of necroptotic process

Exact source: GO:0060544

Members (38):
PARP1, RIPK3, BOK, FZD9, ADPRS, SPATA2, PELI1, LTBR, CAV1, MIR221, YBX3, MIR101-1, MAP3K7, ITCH, LTB, CASP6, MIR22, PRKN, SLC25A4, RIPK1, BIRC3, MIR485, MIR223, CASP2, CASP8,
AIFM1, MUTYH, ARHGEF2, LTA, MIR214, MIR103A1, MIR107, FADD, CFLAR, BIRC2, ZBP1, OGT, CYLD
